# ventricular system development

Organism: Canis lupus familiaris
Source: Gene Ontology annotations
Aspect: biological process
Evidence codes: IEA electronic annotation; ISS sequence or structural similarity

The process whose specific outcome is the progression of the brain ventricular system over time, from its formation to the mature structure. The brain ventricular system consists of four communicating cavities within the brain that are continuous with the central canal of the spinal cord. These cavities include two lateral ventricles, the third ventricle and the fourth ventricle. Cerebrospinal fluid fills the ventricles and is produced by the choroid plexus.

Genes annotated directly (2):
- CENPF (centromere protein F): involved in, IEA
- RAPGEF2 (Rap guanine nucleotide exchange factor 2): involved in, ISS

Further genes annotated to more specific terms (3):
AQP1, C12orf57, NUMBL

Identifier: GO:0021591
Parent terms: is a system development; is a animal gross anatomical part developmental process; part of brain development
Child terms with annotated genes: lateral ventricle development (2); third ventricle development (1)
